mitochondrial mRNA polyadenylation
Danio rerio, ZFIN single-gene phenotypes, by affected structure or process

The enzymatic addition of a sequence of 40-60 adenylyl residues at the 3' end of a eukaryotic mitochondrial mRNA primary transcript. Mitochondria contain both stabilizing and destabilizing poly(A) tails.

Identifier: GO:0097222
Parent terms: is a mitochondrial RNA processing
Aspect: biological process

Genes whose perturbation gives this phenotype (1):
- mto1 (mitochondrial tRNA translation optimization 1): (decreased occurrence) mto1<zf3385/zf3385> (AB) ZDB-PUB-210410-11
